Organism: Homo sapiens
Source: Harmonizome dataset GO Molecular Function Annotations 2025
Set type: molecular function
Association: gene-molecular function associations from curated gene annotations
Measurement: association by literature curation

Genes (13):
- ATP5F1B (ATP synthase F1 subunit beta)
- ATP6V0E1 (ATPase H+ transporting V0 subunit e1)
- ATP6V0E2 (ATPase H+ transporting V0 subunit e2)
- ATP6V1A (ATPase H+ transporting V1 subunit A)
- ATP6V1B1 (ATPase H+ transporting V1 subunit B1)
- ATP6V1B2 (ATPase H+ transporting V1 subunit B2)
- ATP6V1C1 (ATPase H+ transporting V1 subunit C1)
- ATP6V1C2 (ATPase H+ transporting V1 subunit C2)
- ATP6V1E1 (ATPase H+ transporting V1 subunit E1)
- ATP6V1E2 (ATPase H+ transporting V1 subunit E2)
- ATP6V1G1 (ATPase H+ transporting V1 subunit G1)
- ATP6V1G2 (ATPase H+ transporting V1 subunit G2)
- ATP6V1G3 (ATPase H+ transporting V1 subunit G3)

Gene set: ATPase activity, coupled to transmembrane movement of ions, rotational mechanism
Catalysis of the transfer of ions from one side of a membrane to the other according to the reaction: ATP + H2O + ion(in) = ADP + phosphate + ion(out), by a rotational mechanism. (Gene Ontology, GO_0044769)
Link: http://amigo.geneontology.org/amigo/term/GO:0044769
